Disease: intussusception
Species: Rattus norvegicus
Database: Rat Genome Database disease ontology annotations
Description: A form of intestinal obstruction caused by the PROLAPSE of a part of the intestine into the adjoining intestinal lumen. There are four types: colic, involving segments of the LARGE INTESTINE; enteric, involving only the SMALL INTESTINE; ileocecal, in which the ILEOCECAL VALVE prolapses into the CECUM, drawing the ILEUM along with it; and ileocolic, in which the ileum prolapses through the ileocecal valve into the COLON.
Identifier: DOID:8446
Synonyms: Intestinal Invagination; intestinal invaginations; intussusception of intestine; Intussusceptions; Intususception; intususceptions
Parent terms: is a intestinal obstruction
Evidence codes: ISO sequence orthology

Genes annotated directly (3):
- Ugp2 (UDP-glucose pyrophosphorylase 2): ISO from ClinVar PMID:25741868
- Slc25a46 (solute carrier family 25, member 46): ISO from ClinVar PMID:25741868
- Tubb3 (tubulin, beta 3 class III): ISO from ClinVar PMID:25741868
